# cell cycle G1/S phase transition (GO:0044843)

Organism: Caenorhabditis elegans
Source: WormEnrichr library GO Biological Process AutoRIF Predicted zscore
Set type: genes predicted for the term from their co-expression with genes already linked to it

Genes (200):
cpg-2, npp-7, hrpk-1, mars-1, kin-4, plk-3, ife-3, ptc-1, snx-3, T19B4.5, maco-1, ubxn-3, gldi-2, pod-1, Y102A5C.5, sel-5, chs-1, pdzd-8, oma-2, nos-3, perm-1, puf-8, parp-1, gln-5, gld-4,
maph-1.2, vha-7, acl-8, sqv-2, F45F2.10, egg-2, puf-5, egg-6, col-122, dgtr-1, E02H9.7, F13B12.6, efa-6, dbn-1, F41H10.3, dab-1, wdr-5.3, Y59A8B.21, tars-1, mex-1, cdc-48.1, rga-3, rpn-1, bath-40, cpg-3,
dagl-2, T23H2.3, acs-4, npp-14, memi-1, F31F6.1, M01B12.4, elli-1, tcc-1, gtbp-1, apx-1, cey-2, cpg-1, F43D2.2, cye-1, memi-3, mrp-4, csr-1, R10H10.7, wee-1.3, col-181, T24D1.3, T07C4.3, cyld-1, cpar-1,
sqv-1, npp-9, vit-3, tsn-1, acs-19, R04D3.3, pup-2, ppm-1.A, msh-6, cyp-31A3, pygl-1, tdc-1, T04A8.7, tbc-20, puf-3, Y75B12B.1, wago-4, egg-5, lotr-1, gla-3, wago-1, ntl-2.2, suco-1, rnp-8, gfat-1,
F54E12.2, C10G11.6, Y41D4B.4, ima-2, vit-5, C14B1.7, vit-2, vps-35, Y57A10A.31, sqv-5, gfat-2, D1044.6, acs-13, lin-41, lin-36, car-1, puf-10, spe-39, T05H10.1, vbh-1, K11H3.8, gyg-2, nemp-1, scav-2, max-2,
vit-6, uba-1, cyp-31A2, K04C1.5, slfl-5, egg-4, Y53C12A.11, inpp-4B, Y56A3A.16, cey-3, slmp-1, usp-4, kars-1, gls-1, sep-1, egg-3, T21B10.3, rml-1, F56C9.6, mex-5, K12D12.5, glh-2, vit-1, hrde-1, ZK637.6,
erfa-3, M106.2, H05L14.2, hpo-40, egg-1, pipp-4P, C27D9.1, T01C3.3, sqv-4, cept-2, par-3, cpb-1, R07B7.2, cpb-3, daz-1, gldi-5, T09F3.2, cgh-1, C06A1.4, zwl-1, hipr-1, ced-3, puf-11, imph-1, C01F1.6,
Y54G11A.1, F56C9.10, ppw-1, T11G6.5, K11H3.4, cyp-31A5, nefr-1, rskn-1, mrp-7, acly-2, C17H12.2, F55A11.7, dro-1, cbd-1, farl-11, kca-1, oops-1, rme-1, Y65A5A.2, xnd-1, dpf-5, vit-4, cul-3, vig-1, rme-2
